Organism: Homo sapiens
Source: Harmonizome dataset TISSUES Text-mining Tissue Protein Expression Evidence Scores
Set type: tissue
Association: protein-tissue associations from automated text-mining of biomedical literature
Measurement: association by text-mining

Genes (88):
MUC7, TRIM21, HMCN1, RO60, HSPG2, CD79A, STATH, AQP5, FBLN7, DMBT1, LYZ, MUC19, LTF, GOLIM4, CRISP3, PSMB8, B2M, SLC25A30, FCGBP, MUC5B, ACP2, C12orf57, IGLV5-52, TREH, IL21,
APCS, TNFSF13B, AQP1, BCAM, CD4, CD68, MBTPS2, SPRR1B, COLQ, CD84, SSB, LSM4, LAMB2, HSPB7, TNFSF18, VCAM1, CXCR5, AQP3, ICAM1, FLAD1, AMY1C, AMY1B, AMY1A, CCL22, PPIB,
SALL1, TAC1, COL4A1, SIGLEC10, BTNL2, CD40LG, VIP, TNF, SELE, GSN, RAB3D, LAMP3, CD58, AQP4, RAB8A, CD40, SLC3A2, PRSS21, IL1B, BCL6, CCL18, CD44, FSCN3, EN1, EEF1A1P6,
NPY, IL23A, FSCN2, MMP2, PRSS1, NPS, ID3, S100A6, TGFB2, KLHL27, FASLG, TP63, FN1

Set: labial gland
1. One of the small tubular mucous and serous glands lying beneath the mucous membrane of the lips. 2. A salivary gland, or modification thereof, opening at the base of the labium in certain insects. (BRENDA Tissue and Enzyme Source Ontology, BTO_0001548)
